Organism: Saccharomyces cerevisiae S288C
Source: Alliance of Genome Resources disease annotations
Evidence codes: ISS sequence or structural similarity

Associated genes (2):
- RPL10 (60S ribosomal protein uL16 RPL10): implicated, ISS based on RPL10 (Hsa) PMID:26290468
- TRS20 (TRAPP subunit TRS20): implicated, ISS based on TRAPPC2 (Hsa), ZNF547 (Hsa) PMID:14597397

Disease: spondyloepiphyseal dysplasia congenita
A spondyloepiphyseal dysplasia characterized by disproportionate short stature (short trunk), abnormal epiphyses, and flattened vertebral bodies that has material basis in heterozygous mutation in the COL2A1 gene on chromosome 12q13.11.
Identifier: DOID:14789
Synonyms: SEDC; SED congenita; SED, congenital type; Spondyloepiphyseal dysplasia, congenital type; SPONDYLOEPIPHYSEAL DYSPLASIA TARDA, X-LINKED; SEDT
Parent terms: is a autosomal dominant disease; is a spondyloepiphyseal dysplasia
